Transcription factor: NKX2-6 (NK2 homeobox 6)
Species: Homo sapiens
Database: ChEA3 tissue library, brain
Content: genes co-expressed with the factor in samples of this tissue

Co-expressed genes (300):
RP1-305G21.1, GJE1, SDR9C7, ATP5MGP6, CTD-2228K2.1, OR10A3, PTPN2P1, ANAPC10P1, TERT, RP11-753E22.3, RP1-180M12.1, KLF14, CYB561A3, IFNL3P1, THBS1, NF1P7, GREM1, TPMTP2, CPA3, JPH2, RP11-253M7.3, CXCL12, ZNF778, RP11-532F6.2, BOD1L1,
MYOCD, RP11-270F18.2, OR10A6, POTEM, EPX, GOLGA6C, RARRES1, IGSF23, RP3-468K18.6, RPL39P6, C5, RTL3, RP11-34P1.4, MYL9, RP11-536C10.19, FLNA, S100A3, KLF3P1, SERPINB3, GAPDHP24, IL22RA2, RP11-302F12.2, ZBTB39, CAVIN1, C5orf46,
RP11-401N16.2, LIG1, HNRNPA1P42, MYH9, CPA4, POTEG, KRTAP4-8, FANCI, KRT81, NLRP10, PRKDC, CEACAMP11, AHR, KRT17, FAM47B, CEACAMP7, HEATR6, GNG12, PDZPH1P, LDHAP1, UGCG, OR4A49P, GOLGA8F, ATP8B1, ZNF606,
MYOF, TPM4, ADAMTS5, PRSS23, RP11-408I18.9, NKX2-4, LRRTM4, ATL3, CTD-2085J24.5, MICD, NDUFB4P3, BNC2, RP11-345I18.1, H3C10, FAM117B, HLA-Z, ISCA1P4, SLC1A5, H3C7, POLDIP2, CSE1L, KRR1P1, SNRPFP4, SLURP1, H2BC11,
AC012314.19, P3H2, RP11-3B7.7, H4C14, RP11-28B23.1, SLC25A46, KRT80, MYO1C, KRTAP1-5, COX6CP5, COG2, SERF1AP1, AADACL4, ZNF582, H2BC17, MIS12, RPS27P20, LOXL3, COPB1, GJD3, AHRR, H2BC10, RP11-30B1.1, ZNF619P1, RP11-571I18.2,
CDC45, THBS2, SF3A3, ENTPD1, RP11-311D14.1, H4C2, TRAM2, H3C4, COL12A1, WNK3, OR10J6P, RAD54L, H2AC7, DZANK1, MRPL57P7, RP11-536C10.17, COL5A2, CSPG4, EEF1B2P7, RP11-666F17.2, PLOD2, PDIA3P2, MYBL2, RP13-766D20.1, NGF,
LONRF2P1, PHLDB2, COL4A2, LL0XNC01-138C3.2, NTF6B, CTC-461H2.2, ACTN4, H2BC7, RPL38P3, HNRNPA1P10, PHKG1P2, AGAP9, FAM111B, TLN1, FSTL1, TRBV13, TRIM16L, H4C6, DSC3, ZNF839P1, VCAM1, AC074338.5, NUP160, UHRF1, RP11-19J3.5,
RP11-1277A3.2, RP1-134O19.3, H2BC12, OR5H5P, AC006499.6, MSC, RP11-349G13.2, CLDN12, GTF2IP22, INCENP, H2BC13, TMT1AP1, H3C15, H3C14, CPZ, TCF19, SPINT5P, CTB-147N14.4, RP11-554D15.2, RP11-18B3.3, HCG4P7, RP11-69L16.6, SLC25A36P1, RAF1P1, CEP192,
NBAS, RP1-34B20.21, TBC1D2, SYDE1, MTHFD1, CTD-2547E10.3, AP001187.11, RP11-483M24.2, RP11-191A15.2, FLNB, H2BC18, SLC25A47P1, CARD10, VCL, RP11-69H7.4, RP11-113A11.3, RP11-44D5.1, DIAPH3, AC007881.4, AC142525.1, AC006499.7, RPL12P49, AC083855.5, CEMIP, RP11-397D21.1,
FN1, RPL35AP4, ACTN1, MAK16, TRAM1, GCNT1P4, RP11-576N17.2, CTB-60B18.17, HYAL3, DHX16, H3P26, OOSP1P1, RP11-349F21.1, AC242988.1, MKRN6P, AL445183.1, ITGA1, ZNF469, TKT, GLYATL1P2, RP11-274J15.2, RP4-663N10.3, RP11-305F5.2, MCIDAS, AC006499.5,
SDHCP1, MTCO2P29, CTB-60B18.22, PCNA, RP11-817O13.1, RP11-510M2.8, PIGPP4, DDX43P3, POGLUT3, RP11-1325J9.1, NTF6G, MTND4LP11, KRTAP2-4, CRIPTOP2, RP11-44N17.2, RP4-680D5.4, MEDAG, MRPS35P2, ADAMTS1, RP11-535E8.2, CRIM1, KBTBD13, RP11-119F7.6, AC005307.3, TPM2,
PHKBP2, CLIC4, FCF1P2, RP11-244K5.7, RP11-536C10.5, RP11-61D1.2, AC092566.1, IGFBP7, PLAC8, RP11-280K24.6, RP11-480G3.1, RP11-657G5.2, STK17B, ULK4P2, AC006499.3, SUMO2P5, TES, RP13-228J13.9, TUBB4BP1, RP11-365P13.6, COX6B1P6, RP11-528A4.3, BNIP3P17, SDAD1P3, RPL23AP76
